GO term: retinol O-fatty-acyltransferase activity
Species: Gallus gallus
Database: Gene Ontology annotations
Description: Catalysis of the reaction: acyl-CoA + retinol = CoA + retinyl ester.
Identifier: GO:0050252
Parent terms: is a acyltransferase activity, transferring groups other than amino-acyl groups
Aspect: molecular function
Evidence codes: IEA electronic annotation

Genes annotated directly (1):
- DGAT2 (diacylglycerol O-acyltransferase 2): enables, IEA
